RORA (RAR related orphan receptor A)
Homo sapiens, TransmiR v3, literature

Activated microRNAs (1):
- hsa-mir-122: Huh7, Luciferase reporter assay; PMID 28802563
